Sphingomyelin phosphodiesterase 4 (SMPD4)
Therapeutic Target Database, discontinued target

Gene: SMPD4
Synonyms: nSMase3; nSMase-3; SKNY; Neutral sphingomyelinase III; Neutral sphingomyelinase 3; KIAA1418
Class: Phosphoric diester hydrolase
EC number: EC 3.1.4.12
Function: Catalyzes the hydrolysis of membrane sphingomyelin to form phosphorylcholine and ceramide. May sensitize cells to DNA damage-induced apoptosis.

Drugs by highest clinical status
Discontinued in Phase 1: ND1251 (inhibitor)
